PMC8627512-41419 2021 4405 MOESM2 ESM.xlsx-DOWN MLK4KD T8 vsMLK4KD t0-Gene Names
Homo sapiens, Enrichr library Rummagene signatures

Study: PMC8627512
Set type: gene sets mined from supplementary tables of open-access papers
Resource: https://rummagene.com/

Labelled down (109):
- AFDN (afadin, adherens junction formation factor)
- AHNAK (AHNAK nucleoprotein)
- AKAP13 (A-kinase anchoring protein 13)
- ANKLE2 (ankyrin repeat and LEM domain containing 2)
- ANKRD17 (ankyrin repeat domain 17)
- ANP32B (acidic nuclear phosphoprotein 32 family member B)
- AP3D1 (adaptor related protein complex 3 subunit delta 1)
- ARFGEF2 (ARF guanine nucleotide exchange factor 2)
- ARHGEF16 (Rho guanine nucleotide exchange factor 16)
- ASPSCR1 (ASPSCR1 tether for SLC2A4, UBX domain containing)
- ATXN2 (ataxin 2)
- ATXN2L (ataxin 2 like)
- BAG3 (BAG cochaperone 3)
- CCDC86 (coiled-coil domain containing 86)
- CDC16 (cell division cycle 16)
- CDCA3 (cell division cycle associated 3)
- CDK13 (cyclin dependent kinase 13)
- CENPF (centromere protein F)
- CHTF18 (chromosome transmission fidelity factor 18)
- CIAPIN1 (cytokine induced apoptosis inhibitor 1)
- CLCC1 (chloride channel CLIC like 1)
- CNOT12 (CCR4-NOT transcription complex subunit 12)
- CNOT2 (CCR4-NOT transcription complex subunit 2)
- COL17A1 (collagen type XVII alpha 1 chain)
- CTNND1 (catenin delta 1)
- DIS3L2 (DIS3 like 3'-5' exoribonuclease 2)
- DST (dystonin)
- EFNB1 (ephrin B1)
- EHD1 (EH domain containing 1)
- EHD4 (EH domain containing 4)
- EIF2AK2 (eukaryotic translation initiation factor 2 alpha kinase 2)
- EIF2B4 (eukaryotic translation initiation factor 2B subunit delta)
- EIF4G1 (eukaryotic translation initiation factor 4 gamma 1)
- EPS8L2 (EPS8 signaling adaptor L2)
- EYA3 (EYA transcriptional coactivator and phosphatase 3)
- FIP1L1 (factor interacting with PAPOLA and CPSF1)
- FLNB (filamin B)
- GTF2I (general transcription factor IIi)
- GTPBP1 (GTP binding protein 1)
- GTSE1 (G2 and S-phase expressed 1)
- H1-4 (H1.4 linker histone, cluster member)
- HMGA1 (high mobility group AT-hook 1)
- HP1BP3 (heterochromatin protein 1 binding protein 3)
- ILF3 (interleukin enhancer binding factor 3)
- ITPRID2 (ITPR interacting domain containing 2)
- KRTCAP2 (keratinocyte associated protein 2)
- LAD1 (ladinin 1)
- LAMTOR1 (late endosomal/lysosomal adaptor, MAPK and MTOR activator 1)
- LARP1 (La ribonucleoprotein 1, translational regulator)
- LMNA (lamin A/C)
- LMO7 (LIM domain 7)
- MAGED2 (MAGE family member D2)
- MAP2 (microtubule associated protein 2)
- MAP4 (microtubule associated protein 4)
- MARCKS (myristoylated alanine rich protein kinase C substrate)
- MEPCE (methylphosphate capping enzyme)
- MGA (MAX dimerization protein MGA)
- MKI67 (marker of proliferation Ki-67)
- MRTFB (myocardin related transcription factor B)
- MYBBP1A (MYB binding protein 1a)
- NCF2 (neutrophil cytosolic factor 2)
- NOLC1 (nucleolar and coiled-body phosphoprotein 1)
- NOP2 (NOP2 nucleolar protein)
- NUMA1 (nuclear mitotic apparatus protein 1)
- NUP153 (nucleoporin 153)
- NUP35 (nucleoporin 35)
- NUSAP1 (nucleolar and spindle associated protein 1)
- OAS3 (2'-5'-oligoadenylate synthetase 3)
- PAICS (phosphoribosylaminoimidazole carboxylase and phosphoribosylaminoimidazolesuccinocarboxamide synthase)
- PDCD11 (programmed cell death 11)
- PDLIM1 (PDZ and LIM domain 1)
- PDLIM5 (PDZ and LIM domain 5)
- PLEKHA7 (pleckstrin homology domain containing A7)
- POLR1F (RNA polymerase I subunit F)
- PRKCI (protein kinase C iota)
- PRPF3 (pre-mRNA processing factor 3)
- PUM1 (pumilio RNA binding family member 1)
- PXN (paxillin)
- RACGAP1 (Rac GTPase activating protein 1)
- RAD51AP1 (RAD51 associated protein 1)
- RANBP1 (RAN binding protein 1)
- RANBP2 (RAN binding protein 2)
- RBMS2 (RNA binding motif single stranded interacting protein 2)
- RPAP1 (RNA polymerase II associated protein 1)
- RPL14 (ribosomal protein L14)
- SDK1 (sidekick cell adhesion molecule 1)
- SEC61B (SEC61 translocon subunit beta)
- SET (SET nuclear proto-oncogene)
- SETSIP (SET like protein)
- SH3BP1 (SH3 domain binding protein 1)
- SLC4A1AP (solute carrier family 4 member 1 adaptor protein)
- SPTBN1 (spectrin beta, non-erythrocytic 1)
- SPTY2D1 (SPT2 chromatin protein domain containing 1)
- STMN1 (stathmin 1)
- TCOF1 (treacle ribosome biogenesis factor 1)
- THRAP3 (thyroid hormone receptor associated protein 3)
- TMEM41B (transmembrane protein 41B)
- TNS3 (tensin 3)
- TOR1AIP2 (torsin 1A interacting protein 2)
- TP53BP1 (tumor protein p53 binding protein 1)
- TPD52 (tumor protein D52)
- TRIM29 (tripartite motif containing 29)
- TRIM33 (tripartite motif containing 33)
- TRIP12 (thyroid hormone receptor interactor 12)
- UBAP2L (ubiquitin associated protein 2 like)
- USP36 (ubiquitin specific peptidase 36)
- USP42 (ubiquitin specific peptidase 42)
- WDR44 (WD repeat domain 44)
- ZCCHC8 (zinc finger CCHC-type containing 8)
